Organism: Drosophila melanogaster
Source: Alliance of Genome Resources disease annotations
Evidence codes: IEA electronic annotation

Associated genes (1):
- in (inturned): implicated via orthology, IEA based on INTU (Hsa)

Disease: orofaciodigital syndrome XVII
An orofaciodigital syndrome that has material basis in homozygous mutation in the INTU gene on chromosome 4q28.
Identifier: DOID:0080289
Synonyms: OFD17; OFDS XVII; oral-facial-digital syndrome, type XVII; OROFACIODIGITAL SYNDROME 17
Parent terms: is a autosomal recessive disease; is a orofaciodigital syndrome
